Organism: Homo sapiens
Source: miEAA, GO Annotations indirect mature

microRNAs (1221):
hsa-let-7a-2-3p, hsa-let-7b-5p, hsa-let-7c-3p, hsa-let-7e-5p, hsa-let-7g-3p, hsa-let-7g-5p, hsa-miR-1-3p, hsa-miR-100-5p, hsa-miR-101-3p, hsa-miR-101-5p, hsa-miR-103a-3p, hsa-miR-103b, hsa-miR-105-5p, hsa-miR-106a-3p, hsa-miR-106a-5p, hsa-miR-106b-3p, hsa-miR-106b-5p, hsa-miR-107, hsa-miR-10a-5p, hsa-miR-10b-3p, hsa-miR-10b-5p, hsa-miR-1178-3p, hsa-miR-1178-5p, hsa-miR-1179, hsa-miR-1183,
hsa-miR-1199-3p, hsa-miR-1205, hsa-miR-1207-5p, hsa-miR-1208, hsa-miR-122-3p, hsa-miR-122-5p, hsa-miR-1224-3p, hsa-miR-1226-3p, hsa-miR-1227-5p, hsa-miR-1228-3p, hsa-miR-1229-3p, hsa-miR-122b-3p, hsa-miR-122b-5p, hsa-miR-1233-5p, hsa-miR-1234-3p, hsa-miR-1236-3p, hsa-miR-1238-3p, hsa-miR-124-3p, hsa-miR-1247-3p, hsa-miR-1250-3p, hsa-miR-1251-3p, hsa-miR-1252-3p, hsa-miR-1252-5p, hsa-miR-1253, hsa-miR-125a-3p,
hsa-miR-125a-5p, hsa-miR-125b-5p, hsa-miR-126-3p, hsa-miR-1260b, hsa-miR-1261, hsa-miR-1262, hsa-miR-1263, hsa-miR-1264, hsa-miR-1265, hsa-miR-1267, hsa-miR-1268a, hsa-miR-1268b, hsa-miR-1271-5p, hsa-miR-1273h-5p, hsa-miR-1275, hsa-miR-1276, hsa-miR-1277-5p, hsa-miR-128-1-5p, hsa-miR-128-2-5p, hsa-miR-128-3p, hsa-miR-1281, hsa-miR-1283, hsa-miR-1285-3p, hsa-miR-129-5p, hsa-miR-1292-3p,
hsa-miR-1292-5p, hsa-miR-1295b-3p, hsa-miR-1296-5p, hsa-miR-1298-5p, hsa-miR-1299, hsa-miR-1303, hsa-miR-1304-3p, hsa-miR-1307-3p, hsa-miR-130a-3p, hsa-miR-130b-3p, hsa-miR-132-3p, hsa-miR-1321, hsa-miR-1323, hsa-miR-133a-5p, hsa-miR-133b, hsa-miR-134-3p, hsa-miR-1343-3p, hsa-miR-1343-5p, hsa-miR-135b-3p, hsa-miR-136-3p, hsa-miR-136-5p, hsa-miR-137-3p, hsa-miR-138-2-3p, hsa-miR-138-5p, hsa-miR-139-5p,
hsa-miR-140-3p, hsa-miR-140-5p, hsa-miR-141-5p, hsa-miR-142-3p, hsa-miR-142-5p, hsa-miR-143-3p, hsa-miR-143-5p, hsa-miR-144-3p, hsa-miR-145-5p, hsa-miR-146a-5p, hsa-miR-146b-5p, hsa-miR-1470, hsa-miR-147a, hsa-miR-148a-5p, hsa-miR-148b-3p, hsa-miR-149-3p, hsa-miR-149-5p, hsa-miR-150-3p, hsa-miR-150-5p, hsa-miR-151a-5p, hsa-miR-151b, hsa-miR-153-3p, hsa-miR-1537-5p, hsa-miR-154-5p, hsa-miR-155-3p,
hsa-miR-155-5p, hsa-miR-15a-5p, hsa-miR-15b-5p, hsa-miR-16-1-3p, hsa-miR-16-2-3p, hsa-miR-16-5p, hsa-miR-17-3p, hsa-miR-17-5p, hsa-miR-181a-2-3p, hsa-miR-181a-5p, hsa-miR-181b-5p, hsa-miR-181c-5p, hsa-miR-181d-5p, hsa-miR-182-3p, hsa-miR-182-5p, hsa-miR-1827, hsa-miR-183-3p, hsa-miR-183-5p, hsa-miR-184, hsa-miR-185-3p, hsa-miR-185-5p, hsa-miR-186-3p, hsa-miR-186-5p, hsa-miR-187-3p, hsa-miR-188-5p,
hsa-miR-18a-3p, hsa-miR-18a-5p, hsa-miR-18b-5p, hsa-miR-1908-3p, hsa-miR-1908-5p, hsa-miR-1909-3p, hsa-miR-190a-3p, hsa-miR-1910-3p, hsa-miR-1911-3p, hsa-miR-1911-5p, hsa-miR-192-3p, hsa-miR-192-5p, hsa-miR-193a-5p, hsa-miR-193b-3p, hsa-miR-193b-5p, hsa-miR-194-5p, hsa-miR-195-3p, hsa-miR-195-5p, hsa-miR-196a-3p, hsa-miR-196b-5p, hsa-miR-197-3p, hsa-miR-1972, hsa-miR-1976, hsa-miR-199a-3p, hsa-miR-19a-3p,
hsa-miR-19b-1-5p, hsa-miR-19b-3p, hsa-miR-200a-3p, hsa-miR-200a-5p, hsa-miR-200b-3p, hsa-miR-200b-5p, hsa-miR-200c-3p, hsa-miR-203a-3p, hsa-miR-203a-5p, hsa-miR-203b-5p, hsa-miR-204-3p, hsa-miR-204-5p, hsa-miR-205-5p, hsa-miR-2053, hsa-miR-2054, hsa-miR-206, hsa-miR-208a-3p, hsa-miR-208b-3p, hsa-miR-20a-5p, hsa-miR-20b-5p, hsa-miR-21-3p, hsa-miR-21-5p, hsa-miR-210-3p, hsa-miR-211-3p, hsa-miR-211-5p,
hsa-miR-2110, hsa-miR-2113, hsa-miR-2115-3p, hsa-miR-214-3p, hsa-miR-215-3p, hsa-miR-215-5p, hsa-miR-216a-3p, hsa-miR-216b-5p, hsa-miR-218-5p, hsa-miR-219a-2-3p, hsa-miR-219a-5p, hsa-miR-219b-3p, hsa-miR-22-3p, hsa-miR-221-3p, hsa-miR-222-3p, hsa-miR-223-3p, hsa-miR-223-5p, hsa-miR-224-3p, hsa-miR-224-5p, hsa-miR-2276-3p, hsa-miR-2276-5p, hsa-miR-2278, hsa-miR-2392, hsa-miR-23a-3p, hsa-miR-23b-3p,
hsa-miR-24-3p, hsa-miR-2467-3p, hsa-miR-2467-5p, hsa-miR-25-3p, hsa-miR-2682-5p, hsa-miR-26a-1-3p, hsa-miR-26a-2-3p, hsa-miR-26a-5p, hsa-miR-26b-5p, hsa-miR-27a-3p, hsa-miR-27a-5p, hsa-miR-27b-3p, hsa-miR-2861, hsa-miR-2909, hsa-miR-297, hsa-miR-298, hsa-miR-29a-3p, hsa-miR-29b-3p, hsa-miR-29c-3p, hsa-miR-300, hsa-miR-301a-3p, hsa-miR-301b-3p, hsa-miR-302a-3p, hsa-miR-302b-3p, hsa-miR-302c-3p,
hsa-miR-302d-3p, hsa-miR-302e, hsa-miR-302f, hsa-miR-3065-3p, hsa-miR-3074-3p, hsa-miR-3074-5p, hsa-miR-30a-5p, hsa-miR-30b-3p, hsa-miR-30b-5p, hsa-miR-30c-2-3p, hsa-miR-30c-5p, hsa-miR-30d-5p, hsa-miR-30e-5p, hsa-miR-31-3p, hsa-miR-31-5p, hsa-miR-3115, hsa-miR-3116, hsa-miR-3119, hsa-miR-3120-5p, hsa-miR-3123, hsa-miR-3133, hsa-miR-3135b, hsa-miR-3136-3p, hsa-miR-3137, hsa-miR-3140-3p,
hsa-miR-3143, hsa-miR-3144-3p, hsa-miR-3144-5p, hsa-miR-3148, hsa-miR-3150a-3p, hsa-miR-3151-5p, hsa-miR-3152-3p, hsa-miR-3153, hsa-miR-3154, hsa-miR-3155a, hsa-miR-3155b, hsa-miR-3156-3p, hsa-miR-3157-3p, hsa-miR-3157-5p, hsa-miR-3160-3p, hsa-miR-3162-3p, hsa-miR-3162-5p, hsa-miR-3163, hsa-miR-3165, hsa-miR-3171, hsa-miR-3175, hsa-miR-3177-3p, hsa-miR-3179, hsa-miR-3180-5p, hsa-miR-3183,
hsa-miR-3184-3p, hsa-miR-3185, hsa-miR-3187-3p, hsa-miR-3187-5p, hsa-miR-3191-5p, hsa-miR-3194-3p, hsa-miR-3194-5p, hsa-miR-32-3p, hsa-miR-32-5p, hsa-miR-3200-5p, hsa-miR-3201, hsa-miR-3202, hsa-miR-320a-3p, hsa-miR-320b, hsa-miR-320c, hsa-miR-320d, hsa-miR-323a-3p, hsa-miR-323b-3p, hsa-miR-324-3p, hsa-miR-324-5p, hsa-miR-326, hsa-miR-329-3p, hsa-miR-330-5p, hsa-miR-331-3p, hsa-miR-331-5p,
hsa-miR-335-5p, hsa-miR-337-5p, hsa-miR-338-5p, hsa-miR-339-5p, hsa-miR-33a-3p, hsa-miR-340-5p, hsa-miR-342-3p, hsa-miR-342-5p, hsa-miR-34a-3p, hsa-miR-34a-5p, hsa-miR-34b-3p, hsa-miR-34b-5p, hsa-miR-34c-3p, hsa-miR-34c-5p, hsa-miR-3529-3p, hsa-miR-3529-5p, hsa-miR-3609, hsa-miR-361-3p, hsa-miR-361-5p, hsa-miR-3612, hsa-miR-3613-3p, hsa-miR-3615, hsa-miR-3617-5p, hsa-miR-362-3p, hsa-miR-3620-3p,
hsa-miR-3622a-5p, hsa-miR-3622b-5p, hsa-miR-363-3p, hsa-miR-3646, hsa-miR-3652, hsa-miR-365a-3p, hsa-miR-365b-3p, hsa-miR-3660, hsa-miR-3662, hsa-miR-3663-5p, hsa-miR-3664-5p, hsa-miR-3665, hsa-miR-3666, hsa-miR-3667-3p, hsa-miR-367-3p, hsa-miR-367-5p, hsa-miR-3671, hsa-miR-3672, hsa-miR-3674, hsa-miR-3675-5p, hsa-miR-3678-3p, hsa-miR-3678-5p, hsa-miR-3681-3p, hsa-miR-3681-5p, hsa-miR-3685,
hsa-miR-3686, hsa-miR-3688-3p, hsa-miR-3688-5p, hsa-miR-3689a-3p, hsa-miR-3689a-5p, hsa-miR-3689b-3p, hsa-miR-3689b-5p, hsa-miR-3689c, hsa-miR-3689d, hsa-miR-3689e, hsa-miR-3689f, hsa-miR-369-3p, hsa-miR-3691-3p, hsa-miR-3692-3p, hsa-miR-370-3p, hsa-miR-371a-5p, hsa-miR-371b-5p, hsa-miR-372-3p, hsa-miR-372-5p, hsa-miR-373-3p, hsa-miR-373-5p, hsa-miR-374a-3p, hsa-miR-374a-5p, hsa-miR-374b-3p, hsa-miR-374b-5p,
hsa-miR-374c-3p, hsa-miR-374c-5p, hsa-miR-375-3p, hsa-miR-376a-2-5p, hsa-miR-376a-3p, hsa-miR-376b-3p, hsa-miR-376b-5p, hsa-miR-376c-3p, hsa-miR-376c-5p, hsa-miR-377-5p, hsa-miR-378a-3p, hsa-miR-378a-5p, hsa-miR-378b, hsa-miR-378c, hsa-miR-378d, hsa-miR-378e, hsa-miR-378f, hsa-miR-378h, hsa-miR-378i, hsa-miR-379-3p, hsa-miR-379-5p, hsa-miR-381-3p, hsa-miR-382-3p, hsa-miR-382-5p, hsa-miR-383-3p,
hsa-miR-3911, hsa-miR-3913-3p, hsa-miR-3924, hsa-miR-3925-3p, hsa-miR-3925-5p, hsa-miR-3929, hsa-miR-3934-5p, hsa-miR-3936, hsa-miR-3941, hsa-miR-3942-5p, hsa-miR-3944-5p, hsa-miR-3945, hsa-miR-3960, hsa-miR-3973, hsa-miR-3976, hsa-miR-3977, hsa-miR-409-3p, hsa-miR-409-5p, hsa-miR-410-3p, hsa-miR-411-3p, hsa-miR-411-5p, hsa-miR-412-3p, hsa-miR-421, hsa-miR-422a, hsa-miR-423-3p,
hsa-miR-423-5p, hsa-miR-424-5p, hsa-miR-425-3p, hsa-miR-425-5p, hsa-miR-4251, hsa-miR-4252, hsa-miR-4253, hsa-miR-4255, hsa-miR-4258, hsa-miR-4260, hsa-miR-4262, hsa-miR-4267, hsa-miR-4269, hsa-miR-4270, hsa-miR-4271, hsa-miR-4274, hsa-miR-4279, hsa-miR-4280, hsa-miR-4282, hsa-miR-4284, hsa-miR-4286, hsa-miR-4287, hsa-miR-4289, hsa-miR-429, hsa-miR-4290,
hsa-miR-4295, hsa-miR-4300, hsa-miR-4301, hsa-miR-4302, hsa-miR-4304, hsa-miR-4306, hsa-miR-4307, hsa-miR-4311, hsa-miR-4317, hsa-miR-4320, hsa-miR-4325, hsa-miR-4329, hsa-miR-4330, hsa-miR-4421, hsa-miR-4423-3p, hsa-miR-4423-5p, hsa-miR-4426, hsa-miR-4427, hsa-miR-4428, hsa-miR-4429, hsa-miR-4430, hsa-miR-4433a-3p, hsa-miR-4433b-3p, hsa-miR-4434, hsa-miR-4435,
hsa-miR-4436b-3p, hsa-miR-4436b-5p, hsa-miR-4438, hsa-miR-4441, hsa-miR-4446-3p, hsa-miR-4446-5p, hsa-miR-4447, hsa-miR-4450, hsa-miR-4451, hsa-miR-4452, hsa-miR-4453, hsa-miR-4455, hsa-miR-4456, hsa-miR-4460, hsa-miR-4463, hsa-miR-4464, hsa-miR-4466, hsa-miR-4467, hsa-miR-4469, hsa-miR-4471, hsa-miR-4472, hsa-miR-4473, hsa-miR-4474-3p, hsa-miR-4474-5p, hsa-miR-4477a,
hsa-miR-4478, hsa-miR-448, hsa-miR-4482-3p, hsa-miR-4485-3p, hsa-miR-4494, hsa-miR-4496, hsa-miR-4497, hsa-miR-449a, hsa-miR-449b-3p, hsa-miR-449b-5p, hsa-miR-449c-5p, hsa-miR-4503, hsa-miR-4505, hsa-miR-4509, hsa-miR-450a-2-3p, hsa-miR-4514, hsa-miR-4516, hsa-miR-4517, hsa-miR-4519, hsa-miR-451a, hsa-miR-452-3p, hsa-miR-452-5p, hsa-miR-4520-2-3p, hsa-miR-4520-3p, hsa-miR-4522,
hsa-miR-4524a-3p, hsa-miR-4524a-5p, hsa-miR-4524b-5p, hsa-miR-4525, hsa-miR-4526, hsa-miR-4529-5p, hsa-miR-4531, hsa-miR-4533, hsa-miR-4534, hsa-miR-4537, hsa-miR-4538, hsa-miR-454-3p, hsa-miR-455-3p, hsa-miR-4632-5p, hsa-miR-4635, hsa-miR-4636, hsa-miR-4638-3p, hsa-miR-4638-5p, hsa-miR-4639-3p, hsa-miR-4640-5p, hsa-miR-4641, hsa-miR-4642, hsa-miR-4643, hsa-miR-4644, hsa-miR-4646-3p,
hsa-miR-4646-5p, hsa-miR-4647, hsa-miR-4650-3p, hsa-miR-4651, hsa-miR-4654, hsa-miR-4659a-3p, hsa-miR-4659b-3p, hsa-miR-466, hsa-miR-4662a-3p, hsa-miR-4662b, hsa-miR-4664-5p, hsa-miR-4665-3p, hsa-miR-4665-5p, hsa-miR-4666a-3p, hsa-miR-4667-3p, hsa-miR-4668-3p, hsa-miR-4668-5p, hsa-miR-4670-3p, hsa-miR-4671-3p, hsa-miR-4672, hsa-miR-4675, hsa-miR-4676-3p, hsa-miR-4676-5p, hsa-miR-4680-3p, hsa-miR-4683,
hsa-miR-4685-3p, hsa-miR-4686, hsa-miR-4687-3p, hsa-miR-4687-5p, hsa-miR-4689, hsa-miR-4690-3p, hsa-miR-4691-5p, hsa-miR-4692, hsa-miR-4693-5p, hsa-miR-4694-3p, hsa-miR-4697-3p, hsa-miR-4698, hsa-miR-4701-3p, hsa-miR-4701-5p, hsa-miR-4703-5p, hsa-miR-4704-3p, hsa-miR-4704-5p, hsa-miR-4706, hsa-miR-4707-5p, hsa-miR-4708-3p, hsa-miR-4711-5p, hsa-miR-4712-5p, hsa-miR-4714-5p, hsa-miR-4716-5p, hsa-miR-4718,
hsa-miR-4719, hsa-miR-4720-3p, hsa-miR-4721, hsa-miR-4722-3p, hsa-miR-4722-5p, hsa-miR-4723-3p, hsa-miR-4723-5p, hsa-miR-4725-3p, hsa-miR-4725-5p, hsa-miR-4726-5p, hsa-miR-4727-3p, hsa-miR-4727-5p, hsa-miR-4728-5p, hsa-miR-4729, hsa-miR-4731-3p, hsa-miR-4731-5p, hsa-miR-4734, hsa-miR-4735-3p, hsa-miR-4735-5p, hsa-miR-4736, hsa-miR-4738-3p, hsa-miR-4739, hsa-miR-4740-3p, hsa-miR-4741, hsa-miR-4742-3p,
hsa-miR-4742-5p, hsa-miR-4744, hsa-miR-4748, hsa-miR-4749-5p, hsa-miR-4753-5p, hsa-miR-4755-3p, hsa-miR-4756-5p, hsa-miR-4757-3p, hsa-miR-4757-5p, hsa-miR-4761-3p, hsa-miR-4763-3p, hsa-miR-4765, hsa-miR-4766-3p, hsa-miR-4767, hsa-miR-4768-3p, hsa-miR-4768-5p, hsa-miR-4769-3p, hsa-miR-4769-5p, hsa-miR-4771, hsa-miR-4772-3p, hsa-miR-4773, hsa-miR-4775, hsa-miR-4779, hsa-miR-4780, hsa-miR-4781-3p,
hsa-miR-4782-3p, hsa-miR-4786-5p, hsa-miR-4787-3p, hsa-miR-4789-3p, hsa-miR-4789-5p, hsa-miR-4791, hsa-miR-4793-3p, hsa-miR-4796-3p, hsa-miR-4797-5p, hsa-miR-4799-5p, hsa-miR-4801, hsa-miR-4802-3p, hsa-miR-483-3p, hsa-miR-483-5p, hsa-miR-484, hsa-miR-485-3p, hsa-miR-485-5p, hsa-miR-486-5p, hsa-miR-488-3p, hsa-miR-489-3p, hsa-miR-490-3p, hsa-miR-491-5p, hsa-miR-493-5p, hsa-miR-494-3p, hsa-miR-495-3p,
hsa-miR-495-5p, hsa-miR-496, hsa-miR-497-5p, hsa-miR-498-5p, hsa-miR-4999-5p, hsa-miR-499a-5p, hsa-miR-5000-5p, hsa-miR-5001-3p, hsa-miR-5002-5p, hsa-miR-5003-3p, hsa-miR-5003-5p, hsa-miR-5004-3p, hsa-miR-5007-5p, hsa-miR-5008-3p, hsa-miR-500a-3p, hsa-miR-500a-5p, hsa-miR-500b-3p, hsa-miR-5010-3p, hsa-miR-5010-5p, hsa-miR-5011-5p, hsa-miR-503-5p, hsa-miR-504-3p, hsa-miR-504-5p, hsa-miR-505-3p, hsa-miR-506-3p,
hsa-miR-506-5p, hsa-miR-508-5p, hsa-miR-5087, hsa-miR-5089-5p, hsa-miR-5093, hsa-miR-510-3p, hsa-miR-510-5p, hsa-miR-511-3p, hsa-miR-511-5p, hsa-miR-512-3p, hsa-miR-512-5p, hsa-miR-513a-5p, hsa-miR-516a-3p, hsa-miR-516b-3p, hsa-miR-5186, hsa-miR-5187-3p, hsa-miR-5187-5p, hsa-miR-5189-5p, hsa-miR-518a-5p, hsa-miR-518c-5p, hsa-miR-5191, hsa-miR-5193, hsa-miR-5195-3p, hsa-miR-5197-5p, hsa-miR-519a-3p,
hsa-miR-519b-3p, hsa-miR-519c-3p, hsa-miR-519d-3p, hsa-miR-520a-3p, hsa-miR-520a-5p, hsa-miR-520b-3p, hsa-miR-520c-3p, hsa-miR-520d-3p, hsa-miR-520d-5p, hsa-miR-520e-3p, hsa-miR-520f-3p, hsa-miR-520g-3p, hsa-miR-520h, hsa-miR-522-3p, hsa-miR-524-5p, hsa-miR-525-5p, hsa-miR-526b-3p, hsa-miR-527, hsa-miR-532-3p, hsa-miR-539-3p, hsa-miR-541-3p, hsa-miR-542-3p, hsa-miR-543, hsa-miR-544a, hsa-miR-548a-3p,
hsa-miR-548a-5p, hsa-miR-548aa, hsa-miR-548ab, hsa-miR-548ac, hsa-miR-548ad-5p, hsa-miR-548ae-3p, hsa-miR-548ae-5p, hsa-miR-548ah-3p, hsa-miR-548ah-5p, hsa-miR-548aj-3p, hsa-miR-548ak, hsa-miR-548am-3p, hsa-miR-548am-5p, hsa-miR-548ao-5p, hsa-miR-548ap-3p, hsa-miR-548ap-5p, hsa-miR-548aq-3p, hsa-miR-548aq-5p, hsa-miR-548ar-3p, hsa-miR-548ar-5p, hsa-miR-548as-3p, hsa-miR-548as-5p, hsa-miR-548at-3p, hsa-miR-548au-3p, hsa-miR-548au-5p,
hsa-miR-548av-5p, hsa-miR-548ax, hsa-miR-548ay-3p, hsa-miR-548ay-5p, hsa-miR-548az-3p, hsa-miR-548az-5p, hsa-miR-548b-5p, hsa-miR-548bb-3p, hsa-miR-548bb-5p, hsa-miR-548c-3p, hsa-miR-548c-5p, hsa-miR-548d-3p, hsa-miR-548d-5p, hsa-miR-548e-3p, hsa-miR-548e-5p, hsa-miR-548f-3p, hsa-miR-548g-3p, hsa-miR-548h-3p, hsa-miR-548h-5p, hsa-miR-548i, hsa-miR-548j-3p, hsa-miR-548j-5p, hsa-miR-548k, hsa-miR-548l, hsa-miR-548n,
hsa-miR-548o-3p, hsa-miR-548o-5p, hsa-miR-548p, hsa-miR-548s, hsa-miR-548t-3p, hsa-miR-548t-5p, hsa-miR-548u, hsa-miR-548w, hsa-miR-548x-3p, hsa-miR-548y, hsa-miR-548z, hsa-miR-549a-3p, hsa-miR-550b-3p, hsa-miR-552-5p, hsa-miR-5571-5p, hsa-miR-5572, hsa-miR-5579-5p, hsa-miR-5582-3p, hsa-miR-5582-5p, hsa-miR-5583-3p, hsa-miR-5584-5p, hsa-miR-5586-3p, hsa-miR-5587-5p, hsa-miR-5589-5p, hsa-miR-559,
hsa-miR-5590-3p, hsa-miR-5591-5p, hsa-miR-562, hsa-miR-564, hsa-miR-567, hsa-miR-568, hsa-miR-5681a, hsa-miR-5681b, hsa-miR-5683, hsa-miR-5685, hsa-miR-5687, hsa-miR-5689, hsa-miR-569, hsa-miR-5691, hsa-miR-5692a, hsa-miR-5692b, hsa-miR-5692c, hsa-miR-5693, hsa-miR-5698, hsa-miR-5699-3p, hsa-miR-570-3p, hsa-miR-5700, hsa-miR-5701, hsa-miR-5703, hsa-miR-574-3p,
hsa-miR-575, hsa-miR-576-5p, hsa-miR-577, hsa-miR-5787, hsa-miR-579-3p, hsa-miR-580-3p, hsa-miR-582-3p, hsa-miR-582-5p, hsa-miR-583, hsa-miR-586, hsa-miR-588, hsa-miR-589-3p, hsa-miR-589-5p, hsa-miR-590-3p, hsa-miR-592, hsa-miR-593-3p, hsa-miR-595, hsa-miR-597-5p, hsa-miR-598-3p, hsa-miR-599, hsa-miR-603, hsa-miR-606, hsa-miR-607, hsa-miR-6079, hsa-miR-608,
hsa-miR-6081, hsa-miR-6082, hsa-miR-6086, hsa-miR-6089, hsa-miR-6090, hsa-miR-612, hsa-miR-6124, hsa-miR-6128, hsa-miR-6131, hsa-miR-6132, hsa-miR-6133, hsa-miR-6134, hsa-miR-615-3p, hsa-miR-615-5p, hsa-miR-616-3p, hsa-miR-616-5p, hsa-miR-619-5p, hsa-miR-624-3p, hsa-miR-625-3p, hsa-miR-625-5p, hsa-miR-629-5p, hsa-miR-630, hsa-miR-635, hsa-miR-637, hsa-miR-640,
hsa-miR-641, hsa-miR-642a-5p, hsa-miR-644a, hsa-miR-6499-3p, hsa-miR-650, hsa-miR-6501-3p, hsa-miR-6501-5p, hsa-miR-6502-3p, hsa-miR-6503-3p, hsa-miR-6504-3p, hsa-miR-6506-5p, hsa-miR-6507-3p, hsa-miR-6508-3p, hsa-miR-6509-3p, hsa-miR-6509-5p, hsa-miR-651-3p, hsa-miR-6510-3p, hsa-miR-6511a-5p, hsa-miR-6512-3p, hsa-miR-6513-3p, hsa-miR-652-3p, hsa-miR-653-5p, hsa-miR-654-3p, hsa-miR-654-5p, hsa-miR-655-3p,
hsa-miR-657, hsa-miR-658, hsa-miR-660-3p, hsa-miR-661, hsa-miR-663a, hsa-miR-664a-3p, hsa-miR-664b-3p, hsa-miR-670-3p, hsa-miR-671-5p, hsa-miR-6715b-5p, hsa-miR-6717-5p, hsa-miR-6718-5p, hsa-miR-6719-3p, hsa-miR-6720-5p, hsa-miR-6721-5p, hsa-miR-6722-3p, hsa-miR-6722-5p, hsa-miR-6726-5p, hsa-miR-6727-3p, hsa-miR-6728-3p, hsa-miR-6728-5p, hsa-miR-6731-3p, hsa-miR-6732-3p, hsa-miR-6733-3p, hsa-miR-6733-5p,
hsa-miR-6735-5p, hsa-miR-6736-5p, hsa-miR-6737-3p, hsa-miR-6738-3p, hsa-miR-6739-5p, hsa-miR-6741-3p, hsa-miR-6741-5p, hsa-miR-6742-3p, hsa-miR-6742-5p, hsa-miR-6744-3p, hsa-miR-6747-3p, hsa-miR-6748-5p, hsa-miR-6749-3p, hsa-miR-675-5p, hsa-miR-6751-5p, hsa-miR-6752-5p, hsa-miR-6753-5p, hsa-miR-6754-3p, hsa-miR-6754-5p, hsa-miR-6755-3p, hsa-miR-6758-3p, hsa-miR-676-5p, hsa-miR-6760-3p, hsa-miR-6760-5p, hsa-miR-6761-5p,
hsa-miR-6762-3p, hsa-miR-6762-5p, hsa-miR-6763-5p, hsa-miR-6764-3p, hsa-miR-6766-3p, hsa-miR-6768-3p, hsa-miR-6769a-3p, hsa-miR-6769a-5p, hsa-miR-6769b-3p, hsa-miR-6769b-5p, hsa-miR-6770-5p, hsa-miR-6771-3p, hsa-miR-6773-3p, hsa-miR-6774-3p, hsa-miR-6774-5p, hsa-miR-6776-5p, hsa-miR-6777-3p, hsa-miR-6777-5p, hsa-miR-6778-3p, hsa-miR-6778-5p, hsa-miR-6779-3p, hsa-miR-6779-5p, hsa-miR-6780a-5p, hsa-miR-6780b-5p, hsa-miR-6781-5p,
hsa-miR-6782-5p, hsa-miR-6783-3p, hsa-miR-6785-5p, hsa-miR-6787-3p, hsa-miR-6787-5p, hsa-miR-6790-3p, hsa-miR-6791-3p, hsa-miR-6792-3p, hsa-miR-6792-5p, hsa-miR-6794-3p, hsa-miR-6796-3p, hsa-miR-6796-5p, hsa-miR-6799-5p, hsa-miR-6800-3p, hsa-miR-6801-3p, hsa-miR-6802-5p, hsa-miR-6803-5p, hsa-miR-6805-3p, hsa-miR-6808-5p, hsa-miR-6809-3p, hsa-miR-6809-5p, hsa-miR-6810-3p, hsa-miR-6810-5p, hsa-miR-6814-5p, hsa-miR-6815-5p,
hsa-miR-6816-3p, hsa-miR-6817-3p, hsa-miR-6817-5p, hsa-miR-6818-5p, hsa-miR-6821-3p, hsa-miR-6821-5p, hsa-miR-6822-3p, hsa-miR-6824-3p, hsa-miR-6825-5p, hsa-miR-6826-5p, hsa-miR-6828-5p, hsa-miR-6829-3p, hsa-miR-6829-5p, hsa-miR-6830-3p, hsa-miR-6830-5p, hsa-miR-6832-3p, hsa-miR-6832-5p, hsa-miR-6833-3p, hsa-miR-6834-3p, hsa-miR-6835-5p, hsa-miR-6836-3p, hsa-miR-6836-5p, hsa-miR-6837-3p, hsa-miR-6838-3p, hsa-miR-6838-5p,
hsa-miR-6839-3p, hsa-miR-6842-5p, hsa-miR-6843-3p, hsa-miR-6845-3p, hsa-miR-6845-5p, hsa-miR-6847-3p, hsa-miR-6847-5p, hsa-miR-6848-3p, hsa-miR-6849-5p, hsa-miR-6851-5p, hsa-miR-6852-5p, hsa-miR-6854-5p, hsa-miR-6857-5p, hsa-miR-6858-3p, hsa-miR-6860, hsa-miR-6862-5p, hsa-miR-6864-3p, hsa-miR-6864-5p, hsa-miR-6865-5p, hsa-miR-6866-3p, hsa-miR-6867-3p, hsa-miR-6867-5p, hsa-miR-6870-5p, hsa-miR-6871-3p, hsa-miR-6871-5p,
hsa-miR-6873-3p, hsa-miR-6875-3p, hsa-miR-6877-5p, hsa-miR-6878-5p, hsa-miR-6879-3p, hsa-miR-6879-5p, hsa-miR-6880-5p, hsa-miR-6881-5p, hsa-miR-6882-5p, hsa-miR-6883-5p, hsa-miR-6886-3p, hsa-miR-6888-3p, hsa-miR-6888-5p, hsa-miR-6889-3p, hsa-miR-6889-5p, hsa-miR-6890-3p, hsa-miR-6890-5p, hsa-miR-6892-3p, hsa-miR-6893-3p, hsa-miR-6893-5p, hsa-miR-7-5p, hsa-miR-708-3p, hsa-miR-708-5p, hsa-miR-7106-3p, hsa-miR-7106-5p,
hsa-miR-7107-5p, hsa-miR-7108-5p, hsa-miR-711, hsa-miR-7110-3p, hsa-miR-7110-5p, hsa-miR-7111-3p, hsa-miR-7111-5p, hsa-miR-7112-3p, hsa-miR-7112-5p, hsa-miR-7113-3p, hsa-miR-7113-5p, hsa-miR-7150, hsa-miR-7151-3p, hsa-miR-7152-5p, hsa-miR-7153-5p, hsa-miR-7155-3p, hsa-miR-7157-3p, hsa-miR-7158-5p, hsa-miR-7159-3p, hsa-miR-7161-5p, hsa-miR-7162-5p, hsa-miR-744-3p, hsa-miR-744-5p, hsa-miR-7515, hsa-miR-760,
hsa-miR-764, hsa-miR-765, hsa-miR-766-3p, hsa-miR-766-5p, hsa-miR-769-5p, hsa-miR-770-5p, hsa-miR-7703, hsa-miR-7705, hsa-miR-7843-5p, hsa-miR-7845-5p, hsa-miR-7849-3p, hsa-miR-7850-5p, hsa-miR-7851-3p, hsa-miR-7853-5p, hsa-miR-7854-3p, hsa-miR-802, hsa-miR-8053, hsa-miR-8054, hsa-miR-8055, hsa-miR-8057, hsa-miR-8059, hsa-miR-8060, hsa-miR-8062, hsa-miR-8063, hsa-miR-8065,
hsa-miR-8068, hsa-miR-8069, hsa-miR-8070, hsa-miR-8071, hsa-miR-8072, hsa-miR-8074, hsa-miR-8078, hsa-miR-8082, hsa-miR-8087, hsa-miR-8485, hsa-miR-874-3p, hsa-miR-874-5p, hsa-miR-875-3p, hsa-miR-875-5p, hsa-miR-877-3p, hsa-miR-885-3p, hsa-miR-885-5p, hsa-miR-888-3p, hsa-miR-889-3p, hsa-miR-891a-3p, hsa-miR-891b, hsa-miR-892a, hsa-miR-892c-3p, hsa-miR-892c-5p, hsa-miR-9-3p,
hsa-miR-920, hsa-miR-922, hsa-miR-92a-1-5p, hsa-miR-92a-2-5p, hsa-miR-92a-3p, hsa-miR-92b-3p, hsa-miR-92b-5p, hsa-miR-93-3p, hsa-miR-93-5p, hsa-miR-935, hsa-miR-936, hsa-miR-938, hsa-miR-939-3p, hsa-miR-939-5p, hsa-miR-940, hsa-miR-941, hsa-miR-942-3p, hsa-miR-96-3p, hsa-miR-96-5p, hsa-miR-99a-5p, hsa-miR-99b-3p

microRNA set: cell cortex (GO:0005938)
